BIOCARTA_GABA_PATHWAY
Rattus norvegicus, MSigDB C2, Enrichment Map gene sets

Note: members projected from human orthologs

Genes (10):
- Gabarap (GABA type A receptor-associated protein)
- Gabra1 (gamma-aminobutyric acid type A receptor subunit alpha 1)
- Gabra2 (gamma-aminobutyric acid type A receptor subunit alpha 2)
- Gabra3 (gamma-aminobutyric acid type A receptor subunit alpha 3)
- Gabra4 (gamma-aminobutyric acid type A receptor subunit alpha 4)
- Gabra5 (gamma-aminobutyric acid type A receptor subunit alpha 5)
- Gabra6 (gamma-aminobutyric acid type A receptor subunit alpha6)
- Gphn (gephyrin)
- Nsf (N-ethylmaleimide sensitive factor, vesicle fusing ATPase)
- Ubqln1 (ubiquilin 1)
